AV node cell to bundle of His cell communication by electrical coupling (GO:0086053)
Mus musculus, miEAA, GO Annotations indirect mature

microRNAs (11):
- mmu-miR-16-1-3p
- mmu-miR-466q
- mmu-miR-8118
- mmu-miR-144-3p
- mmu-miR-503-3p
- mmu-miR-7b-5p
- mmu-miR-672-3p
- mmu-miR-7212-3p
- mmu-miR-467f
- mmu-miR-466f-3p
- mmu-miR-669c-3p
